Gene set: PMC7553275-ppat.1008851.s008.xlsx-UP aafA Genes overlap-Unique To Colon
Species: Homo sapiens
Database: Enrichr library Rummagene signatures
Study: PMC7553275
Set type: gene sets mined from supplementary tables of open-access papers
Resource: https://rummagene.com/

Labelled up (238):
PSMB4, HNRNPDL, LGMN, LSM4, CCDC91, ITM2B, TUBB, NDUFB10, B4GALT3, AK4, CTSZ, SCAMP3, PGD, SPG21, PFDN6, CCL23, GJB3, FAM174C, MYO6, RPS26, PSMB6, MLF2, NPC2, SETD3, FEZ2,
HNRNPK, CCND2, RPL18A, FKBP1C, POLR2J2, PDAP1, RPS16, CSTB, CCL15, CHST2, S100A10, UBE2K, SERPINB9, GNAS, PDLIM5, RPS6KA3, OLFM4, IDH3G, SNF8, POLR2J3, EIF5A, TAGLN2, GGCT, DHRS4L2, TSC22D1,
TUSC2, CD24, CFL1, MUC13, VAMP8, SET, KCNF1, HNRNPR, LAMTOR2, TMEM248, PAK1, RPS26P11, NDUFA5, NDUFS6, TLK1, ARPC1A, PPP3CB, RPS15A, ID2, RTN3, RPS3, RPL38, UBE2E3, HIBADH, SEMA3C,
CD74, PAXX, ZG16, CBR1, SLPI, COPS6, RPS27A, HSBP1L1, NUTF2, RPL37A, COMMD4, DHRS4L1, CCN2, SETSIP, CYP2B6, MRPL28, HSD17B10, PFN1, SBDS, CASP7, CYSTM1, PALLD, HJURP, EDF1, CASK,
ZNF664, SLC35A1, PARVA, TMED10, TARDBP, PLOD2, RHBDL2, DYNLRB1, FTL, SSR2, CABLES1, SLCO1B7, UBE2S, CAV1, RPL37AP8, RPL7A, ARPC5, ARL14, PREP, ZMPSTE24, RPS19BP1, CYCS, IFITM2, BABAM2, CA13,
WASHC4, ELOB, RPL19, GMDS, MCRIP1, PPM1G, S100A11, GPC4, MRPS35, TMEM87B, FOXP1, HEBP1, PDIA3, JPT1, ACTB, PSMB2, SH3BGRL3, PSME1, TSPAN1, NPTN, GASK1B, PSMA2, HRAS, NAA10, DPM2,
HSPBP1, ERH, FAM234A, RAB18, AP1M2, FKBP1A, SMIM3, PSMC5, TFPI, ARHGAP42, FAU, FBXL15, NCKAP1, PAFAH1B3, EIF5AL1, VDAC1, SLCO1B1, ME1, PIN1, MDH2, MYL9, STMP1, SAT2, ATP6V1H, CDIPT,
FBP1, IMMT, DSC2, TAF3, ZNF428, EFR3A, HNRNPH2, SMIM24, GPI, GPS1, PAM, TAP2, RAB25, POLR2J, DDAH1, GADD45GIP1, IFITM3, MSRA, ANO6, MDK, ECHS1, ERP44, PDZK1IP1, DHRS4, SPCS1,
AK4P3, OTULINL, APRT, RPL27A, NUDC, TSPAN3, BLOC1S1, KDELR1, LCN2, RPL13A, PDE4C, RAB13, CANX, TGFBI, KRT18, MYCBP, ATP6V1F, PPP1R11, SKP1, CTNNA1, GBE1, CLTA, SLCO1B3, LSM14A, COX16,
HOXA9, KRT14, ANG, PLP2, KHDC4, CA2, CPT1A, SMS, NDUFAF3, ATP6V0B, MARCKSL1, HNRNPA3, DAP
